Organism: Homo sapiens
Source: Harmonizome dataset GeneRIF Biological Term Annotations
Set type: biological term
Association: gene-biological term associations from literature-supported statements describing functions of genes
Measurement: association by literature curation

Genes (141):
GSK3B, PDGFRA, GOLPH3, PRKCI, GLI1, AGER, ATM, ILK, IGF2BP2, HRAS, ACTB, MAP2K2, MYOD1, MCTS1, KRAS, IGFBP6, ALK, MAPK14, EPHA3, CSPG4, CDH3, SPRY1, ANKRD2, NACA, MIR206,
RBPJ, CYP3A5, SOS1, CYP1B1, CXCR3, BMP4, KIT, CSNK2A1, CYP3A4, IGF2, PIK3CA, PAX5, LMO4, TGFB1, PROM1, UTS2R, FGFR1, IL4R, NOTCH3, MIR450B, MTOR, TNF, WNT3A, IGF1R, TSPAN31,
FAM193B, MYOG, CNR1, MDM2, HMGA2, SGCA, FABP2, BCL2L1, EZR, CAV1, MIR29A, CCND2, MMP2, CDKN1A, CDH2, HPSE, MAPK8, MAPK3, MAP2K4, ISL1, NES, NEU2, PARP1, MSTN, CAPN2,
AP2B1, KAT2B, CXCR4, FOXF1, PAX7, PDGFRB, YES1, TNFRSF10B, NCOA1, CTNNB1, TDP1, JUP, CDK4, CXCL12, CDKN2A, ACKR3, DICER1, NFKB1, AKT1, NOG, MAP2K1, ELMO1, PAX2, ANKRD1, BMP2,
TERT, CRKL, ACTL6A, MIF, VEGFA, HES6, CXCL11, MDM4, NRAS, FBN2, CDH1, TNFSF13B, MIR214, YAP1, FEM1A, CCND1, RASGRF1, TP53, MEF2D, DMD, TBX2, IL4, NCOA2, SMARCA4, MCL1,
EPHB4, CAPN1, FOXO1, APEX1, PTPN11, SRPK3, MET, BRAF, KCNMA1, MIR432, EGFR, FGFR4, ITGA9, PAX3, FGFR3, BUB1B

Gene list: rhabdomyosarcoma
